Organism: Homo sapiens
Source: Rat Genome Database disease ontology annotations
Evidence codes: EXP inferred from experiment; IAGP association of genotype and phenotype; ISS sequence or structural similarity

Genes annotated directly (5):
- DSG2 (desmoglein 2): EXP from CTD; IAGP from ClinVar; IAGP from OMIM; 24 more
- DSG2-AS1 (DSG2 antisense RNA 1): IAGP from ClinVar PMID:23861362; IAGP from ClinVar PMID:25741868
- DYNC2H1 (dynein cytoplasmic 2 heavy chain 1): IAGP from ClinVar PMID:23456818
- LOC130062340: IAGP from ClinVar PMID:18639457
- PRKAR1A (protein kinase cAMP-dependent type I regulatory subunit alpha): IAGP from ClinVar PMID:25741868

Disease: arrhythmogenic right ventricular dysplasia 10
An arrhythmogenic right ventricular dysplasia that has material basis in heterozygous mutation in the desmoglein-2 gene (DSG2) on chromosome 18q12.
Identifier: DOID:0110081
Synonyms: arrhythmogenic right ventricular cardiomyopathy 10; arrhythmogenic right ventricular cardiomyopathy, type 10; ARVC10; ARVD10; familial arrhythmogenic right ventricular dysplasia 10
Parent terms: is a arrhythmogenic right ventricular cardiomyopathy; is a autosomal dominant disease
